SHC2 (Homo sapiens): relations recorded in curated interaction databases

SHC2 interacts with AARS2 (BioGRID) [PMID 33961781]; AP1B1 (BioGRID) [PMID 33961781]; AP2A1 (BioGRID) [PMID 33961781]; AP2M1 (BioGRID) [PMID 33961781]; ARHGAP32 (BioGRID) [PMID 12446789]; BCKDK (BioGRID) [PMID 33961781]; COQ8B (BioGRID) [PMID 33961781]; CYP24A1 (BioGRID) [PMID 33961781]; DARS2 (BioGRID) [PMID 33961781]; EGFR (IntAct/BioGRID) [PMID 8610109, 16273093, 22973453, 24430869]; ERBB2 (IntAct/BioGRID) [PMID 16273093, 22973453]; ERBB3 (BioGRID) [PMID 22973453]; ERBB4 (BioGRID) [PMID 22973453]; ERRFI1 (IntAct/BioGRID) [PMID 24189400]; FLT1 (BioGRID) [PMID 9790910, 10749680]; GATB (BioGRID) [PMID 33961781]; GLS (BioGRID) [PMID 33961781]; GNB1 (IntAct) [PMID 31585087]; GRB2 (BioGRID/HPRD) [PMID 12006576, 24430869]; HNRNPL (BioGRID) [PMID 28611215]; HSPD1 (IntAct) [PMID 31585087]; KDR (BIND/BioGRID/HPRD) [PMID 9790910, 10749680, 12214271]; KIT (IntAct/BioGRID) [PMID 24728074]; LIFR (IntAct) [PMID 31585087]; MET (IntAct/BioGRID) [PMID 24728074].
SHC2 interacts with METTL15 (BioGRID) [PMID 33961781]; MTG2 (BioGRID) [PMID 33961781]; MTIF2 (BioGRID) [PMID 33961781]; NTRK1 (HPRD) [PMID 12006576]; NTRK2 (HPRD) [PMID 12006576]; NTRK3 (HPRD) [PMID 12006576]; PC (BioGRID) [PMID 33961781]; PRORP (BioGRID) [PMID 33961781]; PSMA8 (BioGRID) [PMID 33961781]; PTCD1 (BioGRID) [PMID 33961781]; RIN3 (IntAct) [PMID 31413325]; RSAD1 (BioGRID) [PMID 33961781]; SARDH (BioGRID) [PMID 33961781]; SDR39U1 (BioGRID) [PMID 33961781]; SHC1 (IntAct/BioGRID) [PMID 28514442, 33961781]; TARS2 (BioGRID) [PMID 33961781]; TMLHE (BioGRID) [PMID 33961781]; VAV2 (BioGRID) [PMID 33961781]; VWA8 (BioGRID) [PMID 33961781].